Organism: Homo sapiens
Source: DSigDB
Evidence: Therapeutic Target Database

Inhibitor (5):
- CHRM1 (cholinergic receptor muscarinic 1)
- CHRM2 (cholinergic receptor muscarinic 2)
- CHRM3 (cholinergic receptor muscarinic 3)
- CHRM4 (cholinergic receptor muscarinic 4)
- CHRM5 (cholinergic receptor muscarinic 5)

Compound: CHEMBL341766
